GO term: nuclear import signal receptor activity
Species: Bos taurus
Database: Gene Ontology annotations
Description: Combining with a nuclear import signal (NIS) on a cargo to be transported, to mediate transport of the cargo through the nuclear pore, from the cytoplasm to the nuclear lumen. The cargo can be either a RNA or a protein.
Identifier: GO:0061608
Parent terms: is a nucleocytoplasmic carrier activity
Aspect: molecular function
Evidence codes: IBA biological aspect of ancestor; IEA electronic annotation

Genes annotated directly (3):
- IPO9 (importin 9): enables, IBA; IEA
- KPNB1 (karyopherin subunit beta 1): enables, IBA; IEA
- HIKESHI (heat shock protein nuclear import factor hikeshi): enables, IBA; IEA

Genes annotated directly: enables, IBA (7):
IPO11, IPO13, IPO7, IPO8, NUTF2, TNPO1, TNPO2

Genes annotated directly: enables, IEA (5):
SNUPN, KPNA4, IPO5, KPNA2, IPO4

Genes annotated directly: enables, IEA; IBA (4):
- KPNA1 (karyopherin subunit alpha 1)
- KPNA5 (karyopherin subunit alpha 5)
- KPNA6 (karyopherin subunit alpha 6)
- KPNA7 (karyopherin subunit alpha 7)
